Organism: Homo sapiens
Source: Probes & Drugs

Targets (4):
- OPRD1 (opioid receptor delta 1): cellular pActivity 6.1
- OPRM1 (opioid receptor mu 1): cellular pActivity 7.85
- OPRK1 (opioid receptor kappa 1): cellular pActivity 7.25
- OPRL1 (opioid related nociceptin receptor 1): cellular pActivity 8.35

Compound: PD091233
